Organism: Rattus norvegicus
Source: Alliance of Genome Resources disease annotations
Evidence codes: IEA electronic annotation

Associated genes (1):
- Ttc7a (tetratricopeptide repeat domain 7A): implicated via orthology, IEA based on TTC7A (Hsa)

Disease: multiple intestinal atresia
An intestinal disease characterized by the presence of numerous atresic segments in the small and large intestines that has material basis in homozygous or compound heterozygous mutation in the TTC7A gene on chromosome 2p21.
Identifier: DOID:14671
Synonyms: familial intestinal polyatresia syndrome; FIPA; gastrointestinal defects and immunodeficiency syndrome 1; GIDID1; MINAT; multiple gastrointestinal atresias
Parent terms: is a autosomal recessive disease; is a intestinal atresia; is a Gastrointestinal defects and immunodeficiency syndrome
